Organism: Homo sapiens
Source: CellMarker 2.0
Tissue: Lung
Condition: normal

Marker genes (86):
- ACADSB (acyl-CoA dehydrogenase short/branched chain): single-cell sequencing (PMID 30069046)
- ACSL4 (acyl-CoA synthetase long chain family member 4): single-cell sequencing (PMID 30069046)
- ADA (adenosine deaminase): single-cell sequencing (PMID 30069046)
- ADAM10 (ADAM metallopeptidase domain 10): single-cell sequencing (PMID 30069046)
- AEN (apoptosis enhancing nuclease): single-cell sequencing (PMID 30069046)
- AFAP1 (actin filament associated protein 1): single-cell sequencing (PMID 30069046)
- AHCY (adenosylhomocysteinase): single-cell sequencing (PMID 30069046)
- ALPL (alkaline phosphatase, biomineralization associated): single-cell sequencing (PMID 30069046)
- ANXA1 (annexin A1): single-cell sequencing (PMID 30069046)
- ANXA4 (annexin A4): single-cell sequencing (PMID 30069046)
- ASCL1 (achaete-scute family bHLH transcription factor 1): single-cell sequencing (PMID 30069046)
- ASCL2 (achaete-scute family bHLH transcription factor 2): single-cell sequencing (PMID 30069046)
- ATP11C (ATPase phospholipid transporting 11C (ATP11C blood group)): single-cell sequencing (PMID 30069046)
- AZGP1 (alpha-2-glycoprotein 1, zinc-binding): single-cell sequencing (PMID 30069046)
- CCNJ (cyclin J): single-cell sequencing (PMID 30069046)
- CHGA (chromogranin A): experiment (PMID 32109386)
- CPE (carboxypeptidase E): single-cell sequencing (PMID 30069046)
- CRYM (crystallin mu): single-cell sequencing (PMID 30069046)
- DIP2B (DIP2 acetate--CoA ligase B (putative)): single-cell sequencing (PMID 30069046)
- EPB41L4A-AS1 (EPB41L4A antisense RNA 1): single-cell sequencing (PMID 30069046)
- FAM117B (family with sequence similarity 117 member B): single-cell sequencing (PMID 30069046)
- FBRSL1 (fibrosin like 1): single-cell sequencing (PMID 30069046)
- FGF1 (fibroblast growth factor 1): single-cell sequencing (PMID 30069046)
- FMNL2 (formin like 2): single-cell sequencing (PMID 30069046)
- FOXK2 (forkhead box K2): single-cell sequencing (PMID 30069046)
- FRAT2 (FRAT regulator of Wnt signaling pathway 2): single-cell sequencing (PMID 30069046)
- GRAMD1A (GRAM domain containing 1A): single-cell sequencing (PMID 30069046)
- GYS2 (glycogen synthase 2): single-cell sequencing (PMID 30069046)
- HDAC2 (histone deacetylase 2): single-cell sequencing (PMID 30069046)
- HES6 (hes family bHLH transcription factor 6): single-cell sequencing (PMID 30069046)
- HOMER3 (homer scaffold protein 3): single-cell sequencing (PMID 30069046)
- HOTAIRM1 (HOXA transcript antisense RNA, myeloid-specific 1): single-cell sequencing (PMID 30069046)
- HOXA1 (homeobox A1): single-cell sequencing (PMID 30069046)
- HSPD1 (heat shock protein family D (Hsp60) member 1): single-cell sequencing (PMID 30069046)
- ID2 (inhibitor of DNA binding 2): single-cell sequencing (PMID 30069046)
- IL1B (interleukin 1 beta): single-cell sequencing (PMID 30069046)
- IL23A (interleukin 23 subunit alpha): single-cell sequencing (PMID 30069046)
- INPP5B (inositol polyphosphate-5-phosphatase B): single-cell sequencing (PMID 30069046)
- IRAG2 (inositol 1,4,5-triphosphate receptor associated 2): reported as LRMP; single-cell sequencing (PMID 30069046)
- KCNN3 (potassium calcium-activated channel subfamily N member 3): single-cell sequencing (PMID 30069046)
- KDM6B (lysine demethylase 6B): single-cell sequencing (PMID 30069046)
- KYNU (kynureninase): single-cell sequencing (PMID 30069046)
- LFNG (LFNG O-fucosylpeptide 3-beta-N-acetylglucosaminyltransferase): single-cell sequencing (PMID 30069046)
- LOC101927318: single-cell sequencing (PMID 30069046)
- LOC644961: single-cell sequencing (PMID 30069046)
- MAFF (MAF bZIP transcription factor F): single-cell sequencing (PMID 30069046)
- MIAT (myocardial infarction associated transcript): single-cell sequencing (PMID 30069046)
- MLLT11 (MLLT11 transcription factor 7 cofactor): single-cell sequencing (PMID 30069046)
- MYC (MYC proto-oncogene, bHLH transcription factor): single-cell sequencing (PMID 30069046)
- NAV1 (neuron navigator 1): single-cell sequencing (PMID 30069046)
- NDC1 (NDC1 transmembrane nucleoporin): single-cell sequencing (PMID 30069046)
- NFATC3 (nuclear factor of activated T cells 3): single-cell sequencing (PMID 30069046)
- NIFK (nucleolar protein interacting with the FHA domain of MKI67): single-cell sequencing (PMID 30069046)
- NIP7 (nucleolar pre-rRNA processing protein NIP7): single-cell sequencing (PMID 30069046)
- NKX3-1 (NK3 homeobox 1): single-cell sequencing (PMID 30069046)
- NONO (non-POU domain containing octamer binding): single-cell sequencing (PMID 30069046)
- NOS2 (nitric oxide synthase 2): single-cell sequencing (PMID 30069046)
- NREP (neuronal regeneration related protein): single-cell sequencing (PMID 30069046)
- ODC1 (ornithine decarboxylase 1): single-cell sequencing (PMID 30069046)
- PDXP (pyridoxal phosphatase): single-cell sequencing (PMID 30069046)
- POU2AF3 (POU class 2 homeobox associating factor 3): single-cell sequencing (PMID 30069046)
- POU2F3 (POU class 2 homeobox 3): single-cell sequencing (PMID 30069046)
- PPP1R14B (protein phosphatase 1 regulatory inhibitor subunit 14B): single-cell sequencing (PMID 30069046)
- PRDM1 (PR/SET domain 1): single-cell sequencing (PMID 30069046)
- RAD51L3-RFFL (RAD51L3-RFFL readthrough): single-cell sequencing (PMID 30069046)
- RAPGEF5 (Rap guanine nucleotide exchange factor 5): single-cell sequencing (PMID 30069046)
- RASSF6 (Ras association domain family member 6): single-cell sequencing (PMID 30069046)
- RCOR1 (REST corepressor 1): single-cell sequencing (PMID 30069046)
- RFFL (ring finger and FYVE like domain containing E3 ubiquitin protein ligase): single-cell sequencing (PMID 30069046)
- RNF183 (ring finger protein 183): single-cell sequencing (PMID 30069046)
- RTCB (RNA 2',3'-cyclic phosphate and 5'-OH ligase): single-cell sequencing (PMID 30069046)
- SH3BP4 (SH3 domain binding protein 4): single-cell sequencing (PMID 30069046)
- SKAP2 (src kinase associated phosphoprotein 2): single-cell sequencing (PMID 30069046)
- SLC16A1 (solute carrier family 16 member 1): single-cell sequencing (PMID 30069046)
- SNHG1 (small nucleolar RNA host gene 1): single-cell sequencing (PMID 30069046)
- SORL1 (sortilin related receptor 1): single-cell sequencing (PMID 30069046)
- SOX4 (SRY-box transcription factor 4): single-cell sequencing (PMID 30069046)
- SPTSSB (serine palmitoyltransferase small subunit B): single-cell sequencing (PMID 30069046)
- Synaptophysin: experiment (PMID 32109386)
- TMEM185B (transmembrane protein 185B): single-cell sequencing (PMID 30069046)
- TOMM20 (translocase of outer mitochondrial membrane 20): single-cell sequencing (PMID 30069046)
- TSN (translin): single-cell sequencing (PMID 30069046)
- TUBB2B (tubulin beta 2B class IIb): single-cell sequencing (PMID 30069046)
- TUBB3 (tubulin beta 3 class III): single-cell sequencing (PMID 30069046)
- XPO5 (exportin 5): single-cell sequencing (PMID 30069046)
- YBX1 (Y-box binding protein 1): single-cell sequencing (PMID 30069046)

Cell type: Neuroendocrine cell, Lung
Cell Ontology: CL:0000165
Papers: A single-cell atlas of the airway epithelium reveals the CFTR-rich pulmonary ionocyte. Nature 2018 (PMID 30069046) | In Vitro and In Vivo Development of the Human Airway at Single-Cell Resolution. Developmental cell 2020 (PMID 32109386)
